Relations of Homo sapiens TAF2 in MSigDB transcription factor motif sets, through Pathway Commons

TAF2 has its expression controlled by CREB1; FOXA1; GABPA; GABPB2; LHX3; PPARA.